NPHP4 (Homo sapiens): relations recorded in MSigDB transcription factor motif sets

NPHP4 has its expression controlled by AHR; ALX1; AR; HMGA1; HNF4A; JUN; MAZ; NF1; NR2F2; POU1F1; POU2F1; REPIN1; STAT6; TCF3; TFAP4; TRAF4; ZEB1.